Relations of Homo sapiens UCKL1 in curated interaction databases, through Pathway Commons

UCKL1 interacts with ATG7 (BioGRID) [PMID 33961781]; BCS1L (BioGRID) [PMID 26344197]; CCNF (BioGRID) [PMID 33729478]; CCR8 (IntAct/BioGRID) [PMID 28298427]; CCT8L2 (BioGRID) [PMID 33961781]; CD70 (IntAct/BioGRID) [PMID 28514442, 33961781]; CHP2 (BioGRID) [PMID 33961781]; CIAO1 (BioGRID) [PMID 23891004]; CIAO2A (BioGRID) [PMID 33961781]; CUL3 (BioGRID) [PMID 35563538]; D2HGDH (BioGRID) [PMID 33961781]; EEF1AKMT3 (BioGRID) [PMID 33961781]; EFNA4 (BioGRID) [PMID 33961781]; FAM174A (BioGRID) [PMID 33961781]; GNG8 (BioGRID) [PMID 33961781]; GYPA (BioGRID) [PMID 33961781]; HNF4A (BIND) [PMID 14988562]; HNRNPL (BioGRID) [PMID 28611215]; IL13RA2 (IntAct/BioGRID) [PMID 28514442, 33961781]; KAT5 (IntAct/BioGRID) [PMID 26186194, 28514442, 33961781]; KLHL2 (IntAct/BioGRID) [PMID 28514442, 33961781]; LAMP3 (IntAct/BioGRID) [PMID 28514442, 33961781]; LINC01587 (BioGRID) [PMID 33961781]; LYPD4 (BioGRID) [PMID 33961781]; MAGEA8 (BioGRID) [PMID 33961781].
UCKL1 interacts with METTL3 (IntAct/BioGRID) [PMID 29507755]; MPPED1 (IntAct/BioGRID) [PMID 26186194, 28514442, 33961781]; NPTN (BioGRID) [PMID 33961781]; NSUN5P1 (BioGRID) [PMID 33961781]; ONECUT1 (BIND) [PMID 14988562]; PFDN2 (BioGRID) [PMID 33961781]; PLEKHA4 (BioGRID) [PMID 31091453]; PRKN (BioGRID) [PMID 35256949, 35509820]; PTGES3 (BioGRID) [PMID 33961781]; RDX (BioGRID) [PMID 33961781]; RFXANK (BioGRID) [PMID 33961781]; RNF19B (IntAct) [PMID 16709802]; SKAP1 (BioGRID) [PMID 26186194, 33961781]; STK38L (IntAct) [PMID 30108113]; SULT1C4 (BioGRID) [PMID 33961781]; TAF1 (BioGRID) [PMID 31753913]; TMEM9 (BioGRID) [PMID 33961781]; TOP3B (BioGRID) [PMID 35748872]; TRAV20 (BioGRID) [PMID 33961781]; TRIM67 (BioGRID) [PMID 36215168]; UBXN6 (BioGRID) [PMID 33961781]; UCK2 (IntAct/BioGRID) [PMID 28514442, 33961781]; UPRT (IntAct/BioGRID) [PMID 26186194, 28514442, 33961781]; VDR (BioGRID) [PMID 33961781]; VWA5A (IntAct/BioGRID) [PMID 28514442, 33961781].
UCKL1 interacts with ZNRD2 (BioGRID) [PMID 33961781].